# positive regulation of systemic arterial blood pressure

Organism: Xenopus tropicalis
Source: Gene Ontology annotations
Aspect: biological process
Evidence codes: IBA biological aspect of ancestor

The process that increases the force with which blood travels through the systemic arterial circulatory system.

Genes annotated directly (1):
- ace (angiotensin I converting enzyme): involved in, IBA

Identifier: GO:0003084
Parent terms: is a positive regulation of blood pressure; part of regulation of systemic arterial blood pressure
